# PMC10015890-ADVS-10-2204177-s001.xlsx-stress Related Gene sets-DUY CISG DN

Organism: Homo sapiens
Source: Enrichr library Rummagene signatures
Set type: gene sets mined from supplementary tables of open-access papers
Resource: https://rummagene.com/

Labelled down (16):
APLN GALNT18 STEAP1 E2F5 ASNS PRDM12 FAM78B SAPCD2 RGMB CNKSR1 TUBE1 STEAP1B CDC20 RBM44 B4GALNT1 FAM81A

Study: PMC10015890
